Organism: Danio rerio
Source: Alliance of Genome Resources disease annotations
Evidence codes: IEA electronic annotation

Associated genes (1):
- orc1 (origin recognition complex, subunit 1): implicated via orthology, IEA based on ORC1 (Hsa)

Disease: Meier-Gorlin syndrome 1
A Meier-Gorlin syndrome that has material basis in homozygous or compound heterozygous mutation in the ORC1 gene on chromosome 1p32.
Identifier: DOID:0080512
Synonyms: MGORS1; ORC1-related condition
Parent terms: is a autosomal recessive disease; is a Meier-Gorlin syndrome
